Organism: Homo sapiens
Source: ChEA3 tissue library, adipose
Content: genes co-expressed with the factor in samples of this tissue

Co-expressed genes (300):
ZNF808, GPATCH2L, ZNF611, MCPH1, ZNF776, TTC21B, PUS7L, EDRF1, TOGARAM1, ZNF141, PFN1P2, ZNF701, ZNF708, ZNF81, PRDM5, SPG11, TMEM161B, ZNF549, ZNF587B, KDM5A, ZNF841, SETX, BIRC6, ERCC6L2, ZDBF2,
MFAP3, ZNF699, ZNF649, ZNF626, SBF2, TMED8, MCM9, ZNF623, ZNF805, OTULIN, ZNF780B, ZNF484, ZNF555, ZNF529, ZNF773, WRN, MTAP, ZNF621, LONP2, ZBED6, RIC1, HERC1, ZNF586, INO80D, ZNF264,
DDHD1, VPS13A, TRAF6, ZMYM4, EXOC8, RBM12B, BRWD1, GIGYF2, UBR5, RIF1, ZNF197, CH17-472G23.4, DMXL1, ICE1, ZNF236, USP45, CPLANE1, RAD9B, ZNF543, ZNF292, IGFL4, AVL9, KIAA0825, ATAD2B, PLEKHM3,
MED13L, ATM, MKLN1, ATG2B, ZBTB35, SLC22A25, ZNF587, ANKRD26, GCC2, ZNF451, BDP1, PHF20L1, DDX6, UBE3A, ZNF780A, PCNX1, ZNF573, KIDINS220, STX17, RP11-453N18.1, XRN1, APLF, TRPM7, RP11-646I6.3, CTD-2554C21.2,
CLOCK, KANSL1L, ZNF442, NPAT, CLASP2, ZNF675, ZNF525, ARK2N, RLIM, TMF1, SMG1, POLK, MED13, N4BP2, TAF1, DNAJC16, CHD9, BLTP1, FMO5, DIP2B, CEP152, WDFY3, KIF27, TASOR2, ZNF354C,
LRIG2, LTN1, ZNF17, VPS13C, LCORL, ZNF614, PIKFYVE, BRAF, PPP6R3, ZNF765, NF1, SMG1P1, HELZ, USP31, RANBP2, BX004987.1, BMS1P1, RELL1, PTAR1, VPS13D, MDN1, CEP350, CFL1P1, PRICKLE2, DNM1P47,
CRYBG3, TRIP12, RP5-1021I20.4, TIGD1, USP34, ALMS1, CTD-2245F17.3, REV3L, MLH3, ZNF280D, PHACTR2, MIB1, TTF2, ZNF283, CHML, SLC30A4, LRRC37A4P, POGK, CROCCP3, ARHGAP5, AMOTL1, ZBTB34, AFF4, NOTCH2NLA, FNDC3B,
CCSER1, SCG3, ZSCAN25, RP11-1023L17.1, ZBTB37, TMOD3, ZNF486, ITPRIPL2, UBR1, INVS, KCNV1, PRELID2, ATL3, SMIM8, XPO4, KPNA6, ZNF782, SCAF11, NSUN3, ZNF644, TAOK1, ZNF737, ZNF564, DNM1P51, NRDE2,
RLF, KDM4C, BTBD7, B4GALNT2, ZNF814, THADA, DHX8, TULP4, BRWD3, TIMM23B, TNKS, ASH1L, PLEKHA5, ADAM32, JMY, ZC3H12C, AGO2, SNX18P3, MTR, NBPF1, RP11-33B1.1, CDK12, METTL15, ZNF347, ALS2,
POFUT3, SMG1P2, HMBOX1, FBXL4, MIA3, SRFBP1, HECTD1, ADAM20, PGBD2, CCNT1, ARFGEF2, SMG1P3, ZBTB11, AKAP11, MAGI2, ZNF615, ZNF790, ZFYVE26, PIK3C2A, GAPVD1, NVL, CAPS2, TUT4, NSD3, ZNF41,
FRYL, DLEU1, DIS3, ZBTB24, RP11-526D8.11, DOCK1, USF3, FANCC, SBNO1, SRD5A1, ZBTB44, ZNF460, TMPPE, VCPIP1, USP9X, ATF7IP, ZNF250, CDK13, ZNF544, MINDY2, RP11-177B4.1, SNTB2, PHC3, SCART1, ZNF75D,
ZNF552, QSER1, CHD6, MON2, ZBTB38, APPBP2, ZNF619, FNDC3A, PTPRG, SPICE1, ZNF225, ALPK1, BAZ2B, ZC3HAV1L, RAPGEF6, TOR1AIP2, POLR1HASP, GANC, SMG1P5, HSD17B2, ZNF772, EFCAB13, ZNF736, ZC3H6, MTERF1

Transcription factor: ZNF417 (zinc finger protein 417)
